# Montelukast

Organism: Homo sapiens
Source: Harmonizome dataset HMDB Metabolites of Enzymes
Set type: metabolite
Association: protein-metabolite associations by manual literature curation
Measurement: association by literature curation

An aliphatic sulfide that has formula C35H36ClNO3S. (Chemical Entities of Biological Interest Ontology, CHEBI_50730)

Genes (8):
PTGS1, CYP2A6, CYSLTR1, CYP2C8, SLCO2B1, ALOX5, CYP2C9, CYP3A4

Link: http://www.hmdb.ca/metabolites/HMDB14614
